Gene set: cyclic nucleotide metabolic process (GO:0009187)
Species: Drosophila melanogaster
Database: FlyEnrichr library GO Biological Process 2018
Set type: genes annotated to a Gene Ontology biological process

Genes (13):
CG10738, CG31183, CG3216, CG33958, CG34357, Gyc32E, Gyc76C, Pde11, Pde1c, Pde6, Pde8, Pde9, rut
